Organism: Homo sapiens
Source: Gene Ontology annotations
Aspect: biological process
Evidence codes: IDA direct assay; TAS traceable author statement

Genes annotated directly (15):
- GIPR (gastric inhibitory polypeptide receptor): involved in, TAS PMID:7589426
- ADCYAP1: involved in, TAS PMID:1730060
- AVPR2 (arginine vasopressin receptor 2): involved in, TAS PMID:9224808
- TMIGD3 (transmembrane and immunoglobulin domain containing 3): involved in, TAS PMID:9380026
- EDNRA (endothelin receptor type A): involved in, TAS PMID:8702836
- GLP1R (glucagon like peptide 1 receptor): involved in, TAS PMID:8405712
- ACR (acrosin): involved in, IDA PMID:3880736
- GNAS (GNAS complex locus): involved in, TAS PMID:9159128
- CAP2 (cyclase associated actin cytoskeleton regulatory protein 2): involved in, TAS PMID:7962207
- CRHR1 (corticotropin releasing hormone receptor 1): involved in, TAS PMID:10598591
- P2RY11 (purinergic receptor P2Y11): involved in, TAS PMID:9405388
- ADORA3 (adenosine A3 receptor): involved in, TAS PMID:9380026
- CAP1 (cyclase associated actin cytoskeleton regulatory protein 1): involved in, TAS PMID:7962207
- ADORA2B (adenosine A2b receptor): involved in, TAS PMID:8022409
- CALCA (calcitonin related polypeptide alpha): involved in, IDA PMID:10822112; IDA PMID:16014619

GO term: activation of adenylate cyclase activity
Any process that initiates the activity of the inactive enzyme adenylate cyclase.
Identifier: GO:0007190
Synonyms: adenylate cyclase activation; adenylyl cyclase activation
Parent terms: is a positive regulation of adenylate cyclase activity
